Organism: Homo sapiens
Source: DisGeNET, all sources
Class: Neoplastic Process

Score below 0.1, mostly text-mined (7):
- IGFBP3 (insulin like growth factor binding protein 3)
- LGALS1 (galectin 1)
- PSMD10 (proteasome 26S subunit, non-ATPase 10)
- TACR1 (tachykinin receptor 1)
- TP53 (tumor protein p53)
- NR1H4 (nuclear receptor subfamily 1 group H member 4)
- CELF1 (CUGBP Elav-like family member 1)

Disease: Childhood Malignant Liver Neoplasm
UMLS: C2945767
